Phenotype: abnormal tooth mineralization
Species: Mus musculus
Database: Mouse Genome Informatics, Mammalian Phenotype annotations of single-gene genotypes
Description: abnormalities in the process by which calcium salts are deposited into the dental enamel, dentin and cementum
Identifier: MP:0002817
Synonyms: tooth mineralization defects
Parent terms: is a abnormal tooth development; is a abnormal tooth hard tissue morphology
Child terms with annotated genes: abnormal enamel mineralization (13); abnormal dentin mineralization (9); abnormal cementum mineralization (3)

Genes whose perturbation gives this phenotype (5):
- Dlx5 (distal-less homeobox 5): Dlx5<tm1Jlr>/Dlx5<tm1Jlr> PMID:10433912
- Dmp1 (dentin matrix protein 1): Dmp1<tm1Mis>/Dmp1<tm1Mis> PMID:14966118
- Enam (enamelin): Enam<tm1.1Jcch>/Enam<tm1.1Jcch> PMID:24603688
- Sp6 (trans-acting transcription factor 6): Sp6<tm1Yoya>/Sp6<tm1Yoya> PMID:18156176
- Tgfb1 (transforming growth factor, beta 1): Tgfb1<tm1(Tgfb3)Kul>/Tgfb1<tm1(Tgfb3)Kul> PMID:24056369

Further genes annotated to more specific terms (21):
- Adgrf2 (adhesion G protein-coupled receptor F2)
- Alpl (alkaline phosphatase, liver/bone/kidney)
- Amelx (amelogenin, X-linked)
- Amtn (amelotin)
- Cnnm4 (cyclin M4)
- Col1a1 (collagen, type I, alpha 1)
- Csf1 (colony stimulating factor 1 (macrophage))
- Dspp (dentin sialophosphoprotein)
- Ibsp (integrin binding sialoprotein)
- Mast4 (microtubule associated serine/threonine kinase family member 4)
- Nectin1 (nectin cell adhesion molecule 1)
- Odaph (odontogenesis associated phosphoprotein)
- Ostm1 (osteopetrosis associated transmembrane protein 1)
- Postn (periostin, osteoblast specific factor)
- Relt (RELT tumor necrosis factor receptor)
- Rogdi (rogdi homolog)
- Slc24a4 (solute carrier family 24 (sodium/potassium/calcium exchanger), member 4)
- Ssu2 (ssu-2 homolog)
- Tnn (tenascin N)
- Wdr72 (WD repeat domain 72)
- Wnt10a (WNT family member 10A)
